Gene set: PMC7724080 F2
Species: Homo sapiens
Database: Enrichr library PFOCR Pathways 2023
Study: PMC7724080
Set type: genes read from a pathway figure of a published paper
Resource: https://pfocr.wikipathways.org/

Genes (12):
BRCA2, PARG, ATR, RIF1, PALB2, BRCA1, ATM, SLFN11, RAD50, EXO1, MRE11, MUS81
